Gene set: establishment of mitotic sister chromatid cohesion
Species: Homo sapiens
Database: Harmonizome dataset GO Biological Process Annotations 2023
Link: http://amigo.geneontology.org/amigo/term/GO_0034087
Set type: biological process
Association: gene-biological process associations from curated gene annotations
Measurement: association by literature curation

Genes (7):
NAA50, NIPBL, RAD21, SMC1A, SMC3, STAG1, STAG2
